Set: PMC1237009__F1
Species: Homo sapiens
Database: Harmonizome dataset PFOCR Pathway Figure Associations 2024
Description: Will the Real Cholesterol Transporter Please Stand Up (Pathway Figure Optical Character Recognition, )
Study: PMC1237009
Link: https://pfocr.wikipathways.org/figures/PMC1237009__F1.html
Set type: pathway
Association: protein-pathway associations extracted from figures in published literature
Measurement: association by literature curation

Genes (7):
TG, ARF1, ABCA1, NPC1L1, ABCG5, ABCG8, ACAT2
